Nondisjunction, Genetic
Homo sapiens, Harmonizome dataset HuGE Navigator Gene-Phenotype Associations

Set type: phenotype
Association: gene-phenotype associations by automated GWAS curation
Measurement: genetic association by text-mining

Genes (10):
ETS2 MDM2 MDM4 MTHFR PRDM9 RET SIM2 SYCP3 TP53 USP7
